Organism: Homo sapiens
Source: miEAA, NPInter mature

microRNAs (1):
- hsa-miR-129-5p

microRNA set: WDR20
